Organism: Homo sapiens
Source: Human Phenotype Ontology gene annotations
Further genes annotated only to more specific terms: 3928

Genes with this phenotype in their diseases (11):
- ABCG5 (ATP binding cassette subfamily G member 5): Homozygous familial hypercholesterolemia (ORPHA:391665, very rare)
- ABCG8 (ATP binding cassette subfamily G member 8): Homozygous familial hypercholesterolemia (ORPHA:391665, very rare)
- APOB (apolipoprotein B): Homozygous familial hypercholesterolemia (ORPHA:391665, very rare)
- DNAJC6 (DnaJ heat shock protein family (Hsp40) member C6): Atypical juvenile parkinsonism (ORPHA:391411, frequent)
- GCK (glucokinase): Congenital glucokinase-related hyperinsulinism (ORPHA:79299, very rare)
- LDLR (low density lipoprotein receptor): Homozygous familial hypercholesterolemia (ORPHA:391665, very rare)
- LDLRAP1 (low density lipoprotein receptor adaptor protein 1): Homozygous familial hypercholesterolemia (ORPHA:391665, very rare)
- PCSK9 (proprotein convertase subtilisin/kexin type 9): Homozygous familial hypercholesterolemia (ORPHA:391665, very rare)
- PGK1 (phosphoglycerate kinase 1): Glycogen storage disease due to phosphoglycerate kinase 1 deficiency (ORPHA:713, frequent)
- PODXL (podocalyxin like): Atypical juvenile parkinsonism (ORPHA:391411, frequent)
- SYNJ1 (synaptojanin 1): Atypical juvenile parkinsonism (ORPHA:391411, frequent)

Phenotype: Abnormal nervous system physiology
A functional anomaly of the nervous system.
Identifier: HP:0012638
Synonyms: Abnormality of nervous system physiology
Parent terms: is a Abnormality of the nervous system
Child terms with annotated genes: Abnormality of taste sensation (7); Seizure (2094); Bulbar palsy (36); Encephalopathy (383); Abnormal nervous system electrophysiology (764); Dysphagia (611); Pseudobulbar signs (34); Headache (379); Bulbar signs (58); Easy fatigability (98); Hypocalcemic tetany (10); Somatic sensory dysfunction (448); Abnormality of the sense of smell (123); Abnormal central motor function (2121); Abnormality of mental function (3360); Abnormal central sensory function (13); Abnormal hypothalamus physiology (55); Abnormal synaptic transmission (113); Abnormality of intracranial pressure (89); Abnormality of pineal physiology (6); Neurodevelopmental abnormality (2991); Abnormal cranial nerve physiology (291); Abnormal spinal cord physiology (467); Abnormality of movement (2142); Brain imaging abnormality (172)
